Organism: Homo sapiens
Source: Harmonizome dataset Allen Brain Atlas Adult Human Brain Tissue Gene Expression Profiles
Set type: tissue
Association: gene-tissue associations by differential expression of gene across tissues
Measurement: gene expression by microarray

High expression (1643):
BIRC7, CDC20, GPR3, POFUT4, OR1K1, IL20RB, LINC01144, RFPL4A, GAFA1, TYSND1, BPIFB2, DMBT1, EHMT1, NUDT5, TMEM60, EMC6, ACSM2B, CFAP97D1, DES, LYSET, SHPK, LOC100507530, PNPLA1, EIF5A, APLN,
SHOX, SERPINB10, FOXI1, LINC00339, GSX1, FGF23, SCARF1, FOXL1, GRWD1, SLC35G3, GALE, RNF187, RORC, FAM201A, CAGE1, TAAR2, CXCR1, OCIAD1, KCNJ16, GLYATL2, ME1, MROH5, F8, CLCN4, SLC9A2,
ATP1B2, TRPM5, ZNF324B, USP29, G6PC1, PPP1R3G, CES1, LY9, ZNF687, OR10A5, MIP, FOXI3, TGM2, CBLC, BAX, NACC2, MUL1, MANEAL, PRSS47P, CEP85, PALM3, FAM89A, CTSG, ANGPT4, LILRB5,
OR2T27, KLK15, KCNJ10, OLFM2, FITM2, CD177, MPZ, MKLN1, EFCAB3, CHI3L1, AKT1S1, LOC100130331, POLR3G, OR2A20P, ATF5, CETN4P, TRIP10, KCNJ14, PCYT1B, PLCXD2, FTMT, GGT8P, MCC, TCN1, MS4A15,
CYP11A1, IARS2, ELANE, SMAGP, SH3TC1, SEPSECS, KCNK5, CDK15, OR10G3, PCDHB19P, TASL, S100A6, WAS, CACTIN, IL22RA2, CCDC86, FAM138F, ZDHHC12, CEP350, IGF2-AS, EPB41L4A, MUC1, RPL34-DT, LCN6, UBE2R2,
GAB4, RIPOR3, NUDT13, DEFB104A, FREY1, IRF8, FGD2, LTA, DCAF12L2, KCTD7, NDUFAF3, SLC17A4, LILRP2, HBBP1, MIR646HG, HBM, ZDHHC3, TAPT1, SF3B4, BLVRB, NR0B2, C3AR1, MAP3K19, CCN5, SLC16A5,
DLEU1, FBXL19-AS1, TMEM125, LINC01588, CLDN6, MINPP1, FECH, C11orf65, AGFG1, CRBN, CACNA1F, MIOX, LHX3, PRR20A, LIMD1, RDH16, SLC38A12, ITPRID1, LBX2, ANAPC1, IGHG2, LRIT1, TMSB4XP8, PIK3R6, DHX34,
RNF144B, SENP8, STAB1, GDF6, PCTP, ZNF607, MYL11, FGFR4, MAGEA6, TMEM174, GPX2, IL6ST, PPP4C, CLDN16, TMEM207, MYBPH, SLC39A9, NUDT19, TBC1D5, DISP1, RDH14, SH3PXD2B, PLIN4, GLRA1, UTS2,
OR4P4, OR5K3, CDCA8, PALM, UEVLD, OR4X2, CYREN, NF1, C15orf62, TMSB4Y, SPACDR, LYL1, LOC391334, VWF, ST14, KRTAP3-1, EBI3, ANKRD35, DDX11L2, ZC3H3, GJA9, SLFN12, RAD51, LAPTM4B, SLURP1,
KRTAP6-3, SLC39A7, HMBOX1, RPL13AP17, HOMEZ, ASCL1, MAGEA10, OR2B2, SLC25A15, ACTRT2, TMEM229A, HCAR2, BEST2, PPP1R3D, NEBL, LEPROT, DTD2, LOC440292, HPS3, TRAPPC3, GLYATL1P4, CPS1, RPP25L, LMNTD2, CNOT11,
SLC34A1, PSD4, LOC284072, ZBTB5, NKX6-3, CLPSL1, CDCA3, MAGEC2, SEC61A2, ISX, IAPP, FAM177A1, LCE2A, SHE, TMEM132E, OR6C74, CPZ, PRR21, SMIM20, FABP1, ACE2, PRICKLE3, TMEM79, AGGF1, TNS1,
PRAF2, CABYR, ZBTB3, INGX, CST7, OTOS, PAFAH1B2, KRT85, OR10Q1, OSR2, CHMP2B, LILRA3, PSTPIP1, ZNF624, FRMD1, TMEM14B, FLT3LG, IPO4, ACSBG1, ALDH1B1, CELA2A, OSGIN1, SHC1, VKORC1, IL38,
MAGEA12, SLC20A2, DAB2, TMPRSS15, CHAC2, F7, SPDYC, STK32A, DNAJC22, APOA5, SPATC1, CSE1L, DNAAF8, DND1, TAP2, S1PR3, ZSWIM9, EDA, ADAM7, C1orf226, CAPN2, SNRPD3, PLEKHO2, OLIG3, APTX,
ACKR4, LYZL1, PDE6G, MMP7, PSME4, S1PR1, LOC441455, PRDM10-DT, SCP2D1-AS1, LIMS3, TSACC, ADA2, TNIP1, BPGM, PICALM, LENG1, OR5F1, CAB39, GATC, TSPAN33, H1-6, EPB41L3, PYY2, PCED1B, CCSER2,
ERP29, RNF26, RTP2, AGAP2-AS1, COL6A6, ZNF688, FTH1P14, MAGEA5P, GAN, HIF1AN, TESK2, CKM, CCL17, KLKB1, PEDS1, SLC19A4P, TAS2R60, G6PC3, TBX5, KRT83, MYORG, RAB30, MYO3A, MSLNL, FURIN,
ATG4A, ADGRF2P, LRP5, INKA1, PRDX1, ATP1A2, ITGB1, GNPDA1, SCAMP2, F9, TBC1D19, LCP1, POTEKP, OR10P1, GNG12, OPA3, SSC4D, PLA2G2D, FKBP15, ENTPD5, ATL3, OR52W1, RAB18, BRCA1, DBX1,
MMEL1, SPIRE2, LINC00482, SLC28A1, CEPT1, P2RY2, RALBP1, FAM201B, TKT, LINC01278, REEP4, TUBA3D, SPATA25, HOXA11, COL6A5, IKZF5, MIGA1, PAQR8, PCDH12, EMC10, MRGPRE, FRMPD3, STARD7-AS1, GPHB5, EHD4,
ZNF593, AGTPBP1, SDC4, HARBI1, STAU1, RNASE2CP, ALAS2, CD59, KRTAP2-1, MDFI, MC5R, SLC45A3, CBARP, TCAF2, PRR25, PLA2G5, ZNF35, RHOBTB2, SP140L, TUBA1C, ENDOD1, CHRM5, NPC1L1, SPN, FZD9,
DUSP3, ACSS3, LINC02875, FAM8A1, KRT8P41, LOC440173, MMP25, SCFD2, FCMR, DGKQ, SYCE1L, TSPAN8, PTPRCAP, DUS3L, KRTAP8-1, ORMDL3, SLC38A3, ELOA3P, ALOX15B, KRTAP10-10, EXOC3L1, TBX2, PLEC, PRPH, USHBP1,
CRLF2, PRRG2, KIFC3, SYT11, UNC5C, C19orf38, TRIM65, CDH16, HSPB6, FLOT1, ABTB2, SLC1A5, LMAN1L, KRT6C, RBPMS, ALG14, NOTUM, IGHG4, SDC3, MSI1, RIPK4, ACTBL2, LOC645752, LINC01191, JMJD1C-AS1,
TBX21, GPR37L1, CDC50B, WDFY2, GAL3ST4, KLHL11, RHCE, CXCL3, MACF1, DPYSL2, IGKV1D-8, TMC5, PRIMA1, SRPX2, RAB3D, PKP1, SELE, NOS3, PHETA1, CCDC184, PCYT1A, CNDP2, CPT1A, UMAD1, PPARA,
ELOVL2, GATA4, MAP1LC3BP1, HEPH, HYKK, JOSD2, SOX3, SDHC, KCTD18, WBP2, EIF6, HSD17B12, IMPDH1, KMT5A, MTRR, CD37, RABGGTA, KBTBD13, ZMPSTE24, SAMD8, EEF1AKMT3, TAT, PSD2, TPD52L2, GH2,
KLHL26, EGF, ALG12, CRACD, SMYD5, KRTCAP2, CSPG4, PDGFD, RAC3, EIF3J, HOXB7, TRPV5, JAK1, GPSM3, ABCC6, LITATS1, OR4X1, BTN2A3P, TMEM171, MCAM, YIPF1, TRIM27, OR2AT4, PXMP4, PERM1,
SOX18, OR6N2, GATA1, HOXD8, UCN, C8orf74, PHF7, ARHGEF5, HADHA, LRP5L, KCTD20, LZIC, SLC22A25, SLC13A5, BCAM, LPAL2, NCKAP1L, TMEM223, SHROOM4, VSTM4, OPRL1, FBLIM1, CIMAP1B, NLRC3, WASHC4,
TLX1NB, UBE3C, ABITRAM, HUS1B, PARD6G-AS1, MYBPC3, BANF1, TMEM151A, GORASP1, ZNF860, FXR1, ITGA7, NCOA7, MYL12A, F2RL2, IPO8, TMEM9B, ACTRT1, F3, LINC02901, MT1X, TTC4, SIGLEC5, PFDN1, SMTNL2,
VRTN, BOLA2, HHLA2, TP53, KPNA5, FLJ45482, SNX24, OR3A3, SLC16A1, KIF23, NUCB1, LRP6, PRUNE2, FEV, STAT3, KRT14, IDH3G, LOC648987, ACER1, LOC645181, PPP1R27, LPIN3, CFAP46, PTP4A3, MRAS,
CD3G, OR5B21, ANO7, QSOX1, CYP3A43, CPT2, MAX, ADAMTS7P3, ATOSB, CNTFR, FAM3B, MUSK, APCDD1L, SPATA18, MYO9A, NARS1, CLDN1, SRP14P1, IZUMO2, MAP1LC3C, DEXI, FOXA3, PRRX2, FLNC, NDEL1,
MFSD6, PHOSPHO1, AHCYL2, SLC6A5, POLM, WNT6, GUCA2A, OR2A2, MNX1-AS1, TTLL8, AHNAK2, PPBPP1, PRM2, POFUT1, TZMP1, FBXO24, CCP110, PAX1, ADH1C, CCDC160, KRTAP19-4, C1orf56, TLX1, TES, MUC6,
KRT38, SLC25A2, NTPCR, SLC7A14, CRABP1, PLEKHH2, RAB22A, LGALS9B, NUBP2, CDR1, SBK2, SH2D2A, TMED5, SPATA32, NEFH, DHODH, CYB561A3, TRIM63, SPCS1, ARHGAP27, TM6SF2, ARMCX6, OR4K2, BACE2, SLC16A11,
RAB5A, STX17, ZNHIT2, C10orf90, ABCC11, SLC25A33, NUTM2D, MPO, TPTE2P3, DNAJC14, ANXA2, KLK2, DLX4, TLN1, KPNA4, EGLN1, ACTG1P4, PRSS2, HLA-DOB, GART, SLC35A5, TNNI2, TSSK3, KRTAP3-2, RBMY1A1,
MINDY3, OR2H2, LINC01233, NLRP11, LRRC72, TBXA2R, LOC441228, VMP1, PAQR3, IDO1, SCIMP, NRG1, NOB1, HYAL3, RGS19, STX2, PNKP, CLEC9A, CATIP, OR6W1P, TMEM176B, NUTF2, CAPN8, AKR1B10, LINC00315,
TEKT4P2, MRPS27, SLC39A11, HCG4B, SCARB1, OR2T6, LRRC41, CYB5R3, NCAPD2, GH1, PAK2, COPG1, CACNG4, PIGM, TMEM168, LOC100130938, CHODL, EIF4E2, CALU, C9orf78, KCNE5, DEFB132, WDR62, CCDC152, TMEM176A,
CA5B, EMC2, ARHGEF35, IL2RB, ANKRD18A, PTPRS, MR1, DHRS7, RASGRP4, LOC284600, MSRB1, ARVP6125, OR2A14, CLIC4, TFE3, FUNDC1, NOP9, CPPED1, ALOXE3, CCNF, RGS13, CPEB1, KLK12, ATIC, KCTD11,
MFAP3L, SLC30A2, DCTN4, SIGLEC7, LGALS3BP, RNF139, MUC2, SDHCP2, COQ2, VAV2, ACVRL1, TNFAIP3, SLC35A4, CDPF1, RAB7A, WDFY3-AS2, HORMAD1, PDCL3P4, APOA1, RAMP3, ACTRT3, ERMP1, TACC3, CLCA4, PLAUR,
PICSAR, CBY3, SLC27A6, IL36R, NAPSA, CAV1, HYAL1, FAF1, FAM222A-AS1, NFAM1, PREX2, APOBEC3D, MYADM, SORD, THTPA, TNXB, FRS2, DNAJB13, CLASP1, ZNF517, IL26, DUSP9, MCHR2-AS1, ART5, DNAJC13,
CAVIN1, TDRD7, SLC67A2, FOXC2, IQGAP1, WDR83OS, SNPH, SIX1, PARP1, ARSD, PIMREG, F2R, ACLY, CYAT1, DNASE1L1, OR52B6, ZC3H10, PEX2, KCNJ2, ANKRD52, UBE2G1, ENTREP3, AR, ESPL1, KCNK15,
TMIGD2, TMX4, NHLRC1, UVRAG, OR4D6, OR52N4, ANKIB1, TTBK2, WASH7P, RIMOC1, CLCN5, MGC34800, ACRV1, NEFL, MIXL1, TNPO1, SLC35C1, PLPP1, LRRC17, RMC1, FABP4, ANO6, LRIG2, HCN2, AMFR,
KLHL27, SLC20A1, TMEM37, DMAC1, GLUL, RASSF10, CELA2B, CPEB2, PRKAR2A, ZMAT3, LAIR1, SEC14L5, CR2, RIOX2, TSHB, SUSD2, CRNN, TRGV5, MRPL11, GAPDH, MED14, NCCRP1, MPIG6B, RNF151, MYO10,
CDA, DHCR7, SMIM14, ACTB, FNTB, NDUFB5, VAX2, IDE, NWD1, OSCAR, GNA12, FLJ23867, ADAMTSL5, FGF7P3, FGF1, CA5BP1, PSMD13, ADAMTSL4-AS1, IRGC, MTMR6, BCAT1, HSD3B7, EVI5L, IL17REL, ATG12,
SLC52A1, DCD, TEX13B, SRARP, LIN28A, SAP30L, LOC729088, TXNDC9, MIR1915HG, MAPK8, ACSM1, GPR148, GINS4, FAM90A27P, FIGNL1, TRPM4, KCNQ1DN, LIM2, PF4, TERT, CYP2D7, VASN, EMILIN3, ENPP7, HTR3C,
SLC3A2, SYAP1, SLC29A4, LAYN, ELOVL4, XAF1, C15orf40, APBB2, DYNLL1, GMCL1, DCN, IL17A, TMEM14C, ANXA2P1, CHAT, TMEM38A, PRR29, PLEKHG1, SLC22A12, STIMATE, GPAT2, PSMB2, CCL3L1, ANO4, NCF1,
MRPL42, IL31, CSF1, GPBP1L1, KPNB1, QNG1, RAD51B, ALDH3B1, MTMR3, MRGPRX4, CA5A, FCGR3B, SPRING1, HMSD, LGALS1, ALAD, IRX3, RAB1B, GALNT2, LRRC37A6P, LIAS, LOC100294391, VAMP1, TARS3, FAM124A,
TCEA3, MT1B, SERPINB9P1, HTRA1, BHLHE23, SERTAD2, ZNF384, SSX2B, FAM194C, SMAD7, SRP68, MED20, HSD17B14, KCTD9P6, PLCD4, VARS1, WFS1, HMGB3P1, MIR3667HG, IPO11, LIAT1, ADAM23, DPP9, ASB5, DNAAF5,
ZDHHC14, TROAP, SASH1, ADAM6, NKX3-1, OR13C8, TCL1B, VBP1, CATSPER4, GPR137B, SETD3, CPD, RBM42, LMX1A, LOC148709, NEFM, DSE, ALX1, PPP1R3C, REXO2, LYLDT1, PPP1R1C, PNP, PRM3, PRSS57,
WDR81, MON1B, KBTBD3, BCL2L11, ZFPL1, RNASE4, CALCB, IFNL3, ITGB8, APOL4, OAZ3, ARFGEF1, MRPL51, TRIM29, GDF2, VLDLR, TOM1L2, FKBP9P1, GHRHR, HMGB3P6, MARCKSL1, LOC100132062, MRGBP, NTF4, FBXL7,
PIGN, TMPRSS6, MAPRE2, TADA3, KRTAP20-1, YTHDF3, PIF1, GPATCH11, ZBTB42, UPB1, SLC12A4, SMC4, MAFA, PAX9, NSUN4, PDE6H, FMO5, ACOX1, CABP7, NCAM1, EVPLL, DDX52, CSMD2, LTN1, LOC729173,
ZFAND3, FBN3, GOLGA2P11, PRF1, HOXC12, CHST13, TNFRSF10C, BTNL10P, KRTAP10-5, CPSF2, KRT10-AS1, C1QTNF1, NOL6, NLRP6, SFMBT2, AFAP1L1, TM9SF4, ZNF701, DNAJC3, APOC4, GLRX2, CCDC92, OR4D2, CABP4, HIP1,
DEFB118, RBMS2, EYA2, FTSJ3, APOL5, TNKS, LIMS1, POR, SLC35F2, LMOD2, LCN9, UCN2, ZNF713, ANXA2P3, ABHD4, PRR5-ARHGAP8, MMRN2, PSMB9, PRKACA, GPBAR1, FN3K, PSMB6, SOD3, MYD88, MIMS2,
PRKCQ, PLA2G12B, COPS7B, SPRY3, PCDHB1, VSTM5, TMPRSS12, ORMDL2, LMCD1, LTBR, KLF1, UNC93B1, CXCL6, SYT3, FAM86B3P, TFR2, SPP1, C19orf48P, ME2, SLC4A2, MT1L, TMEM100, LITAF, DUS2, SDHD,
MYRF, TMEM187, GRPEL1, SCD5, PIPOX, SIM2, STRN, ERICH4, EXOC6B, TAOK1, IL21R, ECE1, BCORP1, POLE2, ZKSCAN2, HSPD1, PSMA4, AOC1, FTHL17, ROM1, TTC1, SLC16A3, PRR5, FAM215A, AGA,
SOS1, PRKAA1, ATXN2, LARP6, PRXL2B, SLC35G5, UCK2, RAB11B, ZNF195, SUGCT, OR10C1, KCNK3, OR13H1, PDE11A, COPB2, ATP6V0A2, SLC10A7, SLC12A6, HDGF, PADI2, C2CD4B, CACFD1, S100A5, FLJ32790, TTLL5,
INPP5F, SPINDOC, ATP13A4, SUN5, DTX2, MED21, HEPACAM, PRDX6, OXER1, RET, TPD52L1, VDR, MTND4P12, TXNL1, ATMIN, NTN1, OR11H12, HMGB3P24, CPA5, S100A10, FITM1, ENG, LIPN, LINC02913, POC1B,
TIMP3, CD151, SAMM50, SLC46A3, KPNA6, ANKRD53, TRIL, SPHK2, MUC12, GSN, CYSTM1, LYPD5, PYGM, MAP1B, PSMD12, SLC25A47, SLC29A4P1, GBP5, DDX4, VWA1, IL3RA, ACSF3, TACSTD2, LGALS7, ZDHHC24,
CYP26C1, SIGLEC15, TAS2R41, JAGN1, GJB6, STK39, SYT15, SIGLEC14, OR7A10, CNIH4, GRM2, MTA2, DDIT4L, ACYP2, EML1, HOXA2, CARD14, PEDS1-UBE2V1, ANO9, TICAM2, TCF12, MFSD11, HSBP1L1, CD3D, NYAP2,
PRKAB2, SYNE3, COL4A3, PAPSS1, AK3, RRP36, LRRC15, MAD2L1BP, KRT9, COBLL1, L3MBTL4, FMO4, TLR5, MGC72080, SV2C, PRR3, CHKA, LDHB, CDC50A, HMHB1, BIN3-IT1, SLC2A4, CLEC12A, NHERF2, SLC7A6,
VPS35, CYP4A11, FCER2, FKBP10, ABHD5, NOTCH4, TAF13, PKM, LOC728819, ANKRD33, RTN3, LIME1, COX4I2, ETS1, FADD, WASHC5, NKX2-2, MEGF9, LOC100128816, ZNF470, TACR2, CD82, SHISA6, PPTC7, PDLIM7,
TMEM258, ATP8A2, VAPB, RLN3, GNG7, TRIM16, BTBD19, MEIS3P1, FAM187B, CCDC134, SOWAHC, RCBTB2, RHNO1, HRH4, GZMB, ARHGAP11B, MIR17HG, SCYL2, CRYBG1, DKFZP434F142, ALKBH1, TBC1D27P, OR2A9P, SLC25A20, FLJ13224,
KIF5B, HECTD3, SCAMP3, SLC67A1-AS, RASL10B, TBX10, OR8B3, NPEPPS, CIMIP2A, SOX30, TSPAN32, SAR1B, IGF2, IGFLR1, TMEM273, UBXN2A, PRSS53, FAM135B, STX12, MBNL2, FTH1P20, CTSZ, HPN, OR7E24, IGF2BP1,
SIX5, ZNF467, CSTB, NPSA, AVEN, HTATIP2, TLK2, CRYBG2, PROSER2, LGALS9, KLF16, GPR150, DIPK1C, GYG1, TM4SF18, KRTAP13-4, CAPRIN2, NEUROG3, TBXAS1, TAS2R39, REEP6, PRELID3B, RNF217, COX15, ACAN,
BLM, C1orf94, PIEZO2, ADGRF5, TBC1D22A-AS1, PTTG1IP, RAB31, PGBD2, GLUD2, LSR, DPH3, ZNF252P, FOXL2, VWA7, SCD, ZNF619, LLGL2, FIRRE, PLEKHH1, CR1, FAM3D, OR9A2, C6orf62, IPO13, MAPKAP1,
MTARC1, FXYD5, PROCR, SWAP70, DOK3, PRR5L, ARHGAP30, ZNF157, ERAS, CHEK1, BLTP3B, LTB, TBL3, NHLH1, MSN, CLPB, CHCHD7, CASKIN1, VWA5B1, SRSF9, TMEM277P, C1QTNF4, DDX19A, SH3BP2, COMP,
GBP4, MYH7B, SNX20, SCGB3A2, BMP2, CHCHD5, SLC25A51, SLC1A7, GPC5, PDIA3P1, FAM95C, C1S, RHOQP3, HMBS, BRAP, MYO1A, TBC1D28, CD7, MICALL1, OR1F2P, ACSM2A, UBR2, HFE, MYADML2, RFX2,
TXNDC15, EXOC5, PIGK, TNNI1, TRIP12, BTBD16, SH3BGRL3, PI4K2A, TNFRSF1A, ZNF579, HR, GPR27, NCEH1, CDX1, G0S2, PDP2, SNX18, ETFB, MT1G, AQP10, CANT1, YIF1B, SPR, PIGP, RREB1,
LGALS4, LINC00260, LDLRAD2, TMEM59, TRIM16L, ZC3H13, RPA3, KRT71, ADRB2, PMAIP1, KLK6, OR2A5, SSTR4, ABCG2, RBX1, FXYD1, IFI35, GP1BA, DDX3X, LOC401480, MTCP1, CRIPTO, KLRC3, UTP23, LSMEM2,
KCTD9, S100A3, PTCH2, FOXE1, KRTAP19-5, FAM178B, SLC5A11, LOC100128843, GFM1, DTX3L, KRTAP5-1, MAGEB1, SNAP23, ATP5F1D, NXPE3, IFI27L2, BHLHE41, TSPAN31, SLC6A6, LANCL1, TPTEP1, RTN4, KDELR1, RTF2, LGI3,
TBC1D4, SLC23A3, POM121L12, PLAAT2, CARHSP1, KLK3, MAP1LC3B, FXN, SLC2A10, STRADA, PSMB1, USP10, CNGA1, AASS, HSPA4, OR1S1, GPR39, IRX1

Set: motor nucleus of trigeminal nerve, right
